GO term: folate transmembrane transport
Species: Rattus norvegicus
Database: Gene Ontology annotations
Description: The process in which a folic acid, or one of its derivatives (dihydrofolate, tetrahydrofolate, methylene-tetrahydrofolate or methyl-tetrahydrofolate) is transported across a membrane.
Identifier: GO:0098838
Parent terms: is a folic acid transport; is a vitamin transmembrane transport; is a carboxylic acid transmembrane transport
Child terms with annotated genes: folate import across plasma membrane (3)
Aspect: biological process
Evidence codes: IEA electronic annotation; ISO sequence orthology; ISS sequence or structural similarity

Genes annotated directly (3):
- Abcc5 (ATP binding cassette subfamily C member 5): involved in, ISS; ISO
- Slc19a1 (solute carrier family 19 member 1): involved in, IEA; ISO
- Slc46a1 (solute carrier family 46 member 1): involved in, IEA; ISO

Further genes annotated to more specific terms (1):
- Lrp2 (LDL receptor related protein 2)
